PMC8253049-DataSheet 1.xlsx-Sheet2-Table S2 Mutation Data In The DDR Pathway Of IMvigor210 DDR1
Homo sapiens, Enrichr library Rummagene kinases

Study: PMC8253049
Set type: gene sets mined from supplementary tables of open-access papers
Resource: https://rummagene.com/

Genes (21):
- ATM (ATM serine/threonine kinase)
- ATR (ATR checkpoint kinase)
- BRCA1 (BRCA1 DNA repair associated)
- BRCA2 (BRCA2 DNA repair associated)
- BRIP1 (BRCA1 interacting DNA helicase 1)
- FANCA (FA complementation group A)
- FANCC (FA complementation group C)
- FANCD2 (FA complementation group D2)
- FUBP1 (far upstream element binding protein 1)
- MSH2 (mutS homolog 2)
- MSH6 (mutS homolog 6)
- MUTYH (mutY DNA glycosylase)
- NBN (nibrin)
- PALB2 (partner and localizer of BRCA2)
- PMS2 (PMS1 homolog 2, mismatch repair system component)
- POLE (DNA polymerase epsilon, catalytic subunit)
- RAD50 (RAD50 double strand break repair protein)
- RAD51 (RAD51 recombinase)
- RAD51C (RAD51 paralog C)
- RPA1 (replication protein A1)
- TP53 (tumor protein p53)
